r9 part of the inferior olive
Mus musculus, Enrichr library Allen Brain Atlas

Set type: genes expressed above or below the brain average in a brain structure
Resource: http://www.brain-map.org/

Up-regulated or higher (301):
Aass, Abca4, Abcg2, Abhd15, Abtb2, Adam19, Adam29, Adcy7, Alas2, Alox12, Alpk1, Ankmy1, Ano2, Ano9, Antxr1, Apcs, Aqp5, Arl9, Atf7, Atp13a5, Atp1b4, B4galt4, Baz2b, Bnipl, Bpifb2,
Btbd1, Btc, Btg4, Bub1, C1d, C1ORF106, C1qb, C20ORF195, C2ORF61, C3ORF52, C9ORF43, Casp8ap2, Cass4, Catsper3, Catsperb, Cav1, Ccdc15, Ccdc34, Ccna1, Ccr6, Cd209b, Cd274, Cd79b, Cenpk, Cenpp,
Cfi, Chst3, Cideb, Cngb3, Cnih3, Col24a1, Col4a3, Cop1, Cox16, Cpa6, Cpxm2, Crabp2, Cradd, Creb3l1, Crebzf, Crh, CSHL1, Ctrl, Cyp1a1, Cyth2, Dcst1, Dcstamp, Decr1, Dhrs9, Dkk4,
Dock11, Dpt, Dpysl4, Ears2, Ebf2, Efhd1, Elf4, Elmod3, Ephb4, Ephx3, Eri1, Evpl, Fam170a, Fam180a, Fgf23, Fhit, Fmn1, Frs3, Fzd6, Gabra6, Gabrg1, Gata5, Gba1, Gbe1, Gbx2,
Gcnt2, Gcnt3, Gemin4, Gfap, Gja8, Gjd2, Gldn, Golga4, Gpr88, Gpx7, Grin3b, Gys2, H3c8, Heatr5a, Heatr6, Hephl1, Hnf4a, Hs1bp3, Ift54, Igf1, Il15ra, Il1r2, Il20ra, Il20rb, Impa2,
Insl6, Irf7, Itgae, Itln1, Kcna6, Kcne3, Kcng1, Kcnj12, Klhl31, Klkb1, Kmo, Krtap15-1, Krtcap2, Lat, Lca5l, Lefty2, LGALS9B, Lgsn, Lmo2, Lox, Lrrc10b, Lrrc52, Lrrc69, Ly75, Mad1l1,
Mafk, Magee2, Magt1, Mapk12, Marchf1, Mast4, Mcm3, MMP23B, Mmp3, Mogat1, Morn3, Mpz, Mtrf1l, Mybpc2, Myh7, Myl12b, Myl9, Naga, Nalf1, Ncoa4, Nek8, Nemp1, Nfe2l2, Nhej1, Nkain3,
Nkg7, Nlrp12, Nlrp9b, Nmu, Nod2, Npm3, Nr3c2, Nr5a1, Nsmce4a, Nudcd2, Nufip1, Ocm, Opn4, Or51f2, Or52l1, Or6s1, Ostn, Ovca2, Pard6g, Pask, Pax7, Pcolce, Pcsk4, Pde1c, Pigw,
PIH1D3, Pkd1l1, Pla2g4a, Plac8, Plin1, Pmel, Pou2f3, Pou4f1, Pou4f3, Prdm6, Prss21, Ptk7, Ptpmt1, Pts, Rad9b, Rbbp8, Rbm44, Rbm4b, Rbmx2, Recql4, Reg3g, Relb, Rims4, Riok1, Rnf20,
Rpap1, Rras, Rttn, SAA2-SAA4, Samd11, Samd3, Saxo1, Sdr16c5, Selenov, Sema3d, Sema4a, Sema5b, Setbp1, Shh, Slamf9, Slc18a1, Slc22a13, Slc25a24, Slc28a1, Slc7a6os, Slf1, Slfnl1, Smarca4, Smtn, Snai3,
Sox6, Spag11b, Spesp1, Spmap2l, Srms, Srpk3, Stac, Sycp3, Sytl4, Tada2a, Taf1d, Tbx6, Tent5d, Tex12, Tgif2lx1, Tgm5, Thsd4, Tmc1, Tmc6, Tmem160, Tmem204, Tmem220, Tmem236, Tmem95, Tmtc4,
Tnni3, Tns2, Top2a, Traf4, Tram2, Trim28, Troap, Trpm1, Tssk2, UGT2B28, Ugt3a1, Utp15, Uxt, Wbp2nl, Wfdc5, Wnt4, Zfp341, Zfp474, Zfp503, Zfp518a, Zfp711, Zfp82, ZNF362, ZNF408, ZNF420,
ZNF567

Down-regulated or lower (300):
Abhd13 Acat1 Adam23 Agpat1 Ak1 Amz2 Ank3 Ankrd7 Arcn1 Arfgap1 Arid4a Arih2 Armc9 Armcx1 Aspscr1 Atad3a Atat1 Atcay Atl3 Atp1b1 Atp1b2 Atp5pd Azi2 Bbc3 Bcl6
Blk Bptf Bri3bp C19ORF70 C6ORF201 C7ORF49 Ca8 Cacna1d Cacna2d3 Calr Capns1 Cavin3 Cbfa2t2 Ccdc125 Ccdc91 Cdc27 Cdk5rap3 Chd4 Chpf2 Chst1 Clec4f Clic1 Cnot9 Copb1 Cops7a
Creb3l2 Cul1 Cyp11a1 Dcaf12 Dclk2 Def8 Dffb Dlg5 Dmap1 Dnaaf11 Dnai4 Dnaja3 Dnm1l Dnmt1 Dop1b Dtnb Dus3l Ehhadh Eif2b1 Eif3e Eif3i Ell Exoc3 Eya3 Fam133b
Fam20a Fbh1 Fbxo21 Fcho1 Fgf17 Fkbp4 Flot1 Frmd8 Gabbr2 Gabra1 Gabrb2 Gad1 Gad2 Gars1 Gclc Gdap1l1 Gde1 Gfm2 Git2 Gpr162 Gsk3b Gtpbp6 Hexd Hoxd9 Hpse2
Hr Hsbp1 Hspa4l Hspa5 Hspa9 Hsph1 Iffo2 Ifnar1 Ireb2 Itgb6 Itgb7 Itm2a Kcnc1 Kcnc2 Kcnip4 Kcnn4 Kcnq1 Kdelr1 Kdm6b Kif22 Klhdc3 Klhdc4 Klhl11 L3mbtl1 Lbh
Lin28a Lin37 Lipf Lmcd1 Macroh2a2 Maff Maged2 Magee1 Map3k9 Mapkapk5 Marchf7 Matr3 Mbnl2 Megf10 Mllt1 Mlph Mon1b Mpst Mrpl30 Mrpl38 Mrpl43 Mrpl48 Mrpl51 Mrpl58 Mrps10
Mrto4 Mta3 Psap Myd88 N4bp3 Nap1l5 Naxd Ncam2 Ndfip1 Ndufa5 Ndufb9 Nfkbiz Nop14 Nphp3 Nr2f2 Ntan1 Nudt15 Nudt3 Nxf1 Olig2 Ormdl3 Osbp2 Osbpl2 P3h4 Pabir1
Pacsin1 Paf1 Pdhb Pdzd2 Pdzd4 Pdzrn4 Phf1 Phf10 Pigs Pik3r2 Pla2g4e Pld2 Pnp Pou3f2 Ppa2 Ppif Ppp1r18 Ppp1r26 Ppp6r2 Prcc Prdm11 Prpf19 Prpf6 Psmd14 Pspc1
Pus7 Pygb Rab23 Raly Rangap1 Rasgrf1 Rasgrf2 Rbm17 Rcn3 Reep5 Rela RNF113A Rnf122 Rnf145 Rnf208 Rnf25 Rnf38 Rnmt Rpl24 Rpl7 Rplp0 Rps6kb2 Rrs1 Samsn1 Sdc3
Sec11c Sec13 Sec61a2 Sem1 Serpinb8 Serpinf2 Set Sh3gl2 Slain1 Slc25a10 Slc27a1 Slc29a3 Slc39a4 Slc9a7 Smad7 Snap25 Snrpa1 Snx2 Snx3 Sorl1 Sqstm1 Srfbp1 St3gal4 Stk16 Sv2a
Sympk Syn2 Syngr2 Taf1a Taf4 Tbc1d10a Tcaf1 Tcp1 Tecrl Thrap3 Tia1 Tm2d3 Tm4sf5 Tmed10 Tmem165 Tmem214 Tmem222 Tmem234 Tmx2 Tpmt Tprg1l Trappc2 Trappc5 Trmt2a Trpm7
Tspyl4 Ttc3 Ttpal Txndc16 Ube2m Ube4a Ubl3 Ubl4b Ubl7 Ubqln1 Uhmk1 Usf2 Usp19 Usp20 Usp47 Vasp Wbp11 Whamm Wnk1 Xpo6 Rad51 Ywhae Zfp239 Zfp445 ZNF416
